Set: PMC6473623 F2
Species: Homo sapiens
Database: Enrichr library PFOCR Pathways 2023
Study: PMC6473623
Set type: genes read from a pathway figure of a published paper
Resource: https://pfocr.wikipathways.org/

Genes (21):
ACD, AIM2, ATG10, ATG12, ATG13, ATG16L1, ATG5, ATG7, BMF, DVL2, LAMP2, MEFV, SAFB2, STX17, SYNPO2, TAB2, TRAPPC12, TUFM, ULK1, WDFY3, WIPI1
